Visceral neuropathy familial
Homo sapiens, Enrichr library Rare Diseases AutoRIF Gene Lists

Set type: genes associated with a disease
Resource: https://amp.pharm.mssm.edu/geneshot/

Genes (17):
- PTS (6-pyruvoyltetrahydropterin synthase)
- TTR (transthyretin)
- GSN (gelsolin)
- TRPV1 (transient receptor potential cation channel subfamily V member 1)
- ELP1 (elongator acetyltransferase complex subunit 1)
- NTRK1 (neurotrophic receptor tyrosine kinase 1)
- RELA (RELA proto-oncogene, NF-kB subunit)
- XCL1 (X-C motif chemokine ligand 1)
- AIP (AHR interacting HSP90 co-chaperone)
- FAP (fibroblast activation protein alpha)
- PNOC (prepronociceptin)
- NOD2 (nucleotide binding oligomerization domain containing 2)
- PENK (proenkephalin)
- TRPA1 (transient receptor potential cation channel subfamily A member 1)
- CCL2 (C-C motif chemokine ligand 2)
- POMC (proopiomelanocortin)
- ACTG2 (actin gamma 2, smooth muscle)
